Organism: Rattus norvegicus
Source: Gene Ontology annotations
Aspect: biological process
Evidence codes: ISO sequence orthology

Genes annotated directly (1):
- Cln3 (CLN3 lysosomal/endosomal transmembrane protein, battenin): involved in, ISO

Further genes annotated to more specific terms (13):
Arhgef2 Bad Bdkrb2 Efhd1 Epo Letm1 Micu1 Ptger2 Ptgs2 Slc25a23 Tifab Usp15 Ybx3

GO term: regulation of cellular response to osmotic stress
Any process that modulates the frequency, rate or extent of the cellular response to osmotic stress.
Identifier: GO:0106049
Parent terms: is a regulation of response to osmotic stress; is a regulation of cellular response to stress
Regulates: regulates cellular response to osmotic stress
Child terms with annotated genes: regulation of cellular hyperosmotic salinity response (4); regulation of intrinsic apoptotic signaling pathway in response to osmotic stress (9)
